UCU codon-amino acid adaptor activity
Candida albicans SC5314, Gene Ontology annotations

A triplet codon-amino acid adaptor activity that recognizes a UCU codon.

Identifier: GO:0033405
Synonyms: TCT codon-amino acid adaptor activity
Parent terms: is a triplet codon-amino acid adaptor activity
Aspect: molecular function
Evidence codes: ISM sequence model

Genes annotated directly (4):
- tS(AGA)1 (tRNA-Ser): enables, ISM PMID:9023104
- tS(AGA)2 (tRNA-Ser): enables, ISM PMID:9023104
- tS(AGA)3 (tRNA-Ser): enables, ISM PMID:9023104
- tS(AGA)4 (tRNA-Ser): enables, ISM PMID:9023104
